Organism: Homo sapiens
Source: Probes & Drugs

Targets (6):
- TNF (tumor necrosis factor): biochemical pActivity 8.74; cellular pActivity 8.74
- CSF2 (colony stimulating factor 2): biochemical pActivity 8.04
- CCL3 (C-C motif chemokine ligand 3): biochemical pActivity 6.72
- IL6 (interleukin 6): biochemical pActivity 8.0
- IL1B (interleukin 1 beta): biochemical pActivity 9.07; cellular pActivity 9.07
- MDC1 (mediator of DNA damage checkpoint 1): biochemical pActivity 8.59

Compound: CC-220
